Organism: Bos taurus
Source: Gene Ontology annotations
Aspect: biological process
Evidence codes: IBA biological aspect of ancestor; IEA electronic annotation

Genes annotated directly: involved in, IBA (9):
NR5A1, NR1D1, RXFP2, FSHR, NR1D2, PPARG, LHCGR, TSHR, NR5A2

Genes annotated directly: involved in, IEA (8):
- LATS1 (large tumor suppressor kinase 1)
- TRH (thyrotropin releasing hormone)
- RXRA (retinoid X receptor alpha)
- GNAQ (G protein subunit alpha q)
- ASIP (agouti signaling protein)
- LATS2 (large tumor suppressor kinase 2)
- NR1H3 (nuclear receptor subfamily 1 group H member 3)
- AGRP (agouti related neuropeptide)

Further genes annotated to more specific terms (57):
- ABHD2 (abhydrolase domain containing 2, acylglycerol lipase)
- ACTN4 (actinin alpha 4)
- ADIPOR2 (adiponectin receptor 2)
- APPL2 (adaptor protein, phosphotyrosine interacting with PH domain and leucine zipper 2)
- AR (androgen receptor)
- C16H1orf116 (chromosome 16 C1orf116 homolog)
- CCDC62 (coiled-coil domain containing 62)
- CSNK2B (casein kinase 2 beta)
- DAXX (death domain associated protein)
- DDX17 (DEAD-box helicase 17)
- DDX5 (DEAD-box helicase 5)
- DNAJA1 (DnaJ heat shock protein family (Hsp40) member A1)
- ESR1 (estrogen receptor 1)
- ESR2 (estrogen receptor 2)
- ESRRA (estrogen related receptor alpha)
- ESRRB (estrogen related receptor beta)
- ESRRG (estrogen related receptor gamma)
- GPER1 (G protein-coupled estrogen receptor 1)
- HNF4G (hepatocyte nuclear factor 4 gamma)
- IL23R (interleukin 23 receptor)
- KDM4C (lysine demethylase 4C)
- MED1 (mediator complex subunit 1)
- NCOA1 (nuclear receptor coactivator 1)
- NCOA3 (nuclear receptor coactivator 3)
- NEDD4 (NEDD4 E3 ubiquitin protein ligase)
- NKX3-1 (NK3 homeobox 1)
- NR3C1 (nuclear receptor subfamily 3 group C member 1)
- OR51E2 (olfactory receptor family 51 subfamily E member 2)
- PARK7 (Parkinsonism associated deglycase)
- PDE3A (phosphodiesterase 3A)
- PGR (progesterone receptor)
- POU4F2 (POU class 4 homeobox 2)
- PRLR (prolactin receptor)
- PTF1A (pancreas associated transcription factor 1a)
- RARA (retinoic acid receptor alpha)
- RARB (retinoic acid receptor beta)
- RARG (retinoic acid receptor gamma)
- RBFOX2 (RNA binding fox-1 homolog 2)
- RELA (RELA proto-oncogene, NF-kB subunit)
- RWDD1 (RWD domain containing 1)
- RXRB (retinoid X receptor beta)
- RXRG (retinoid X receptor gamma)
- SNW1 (SNW domain containing 1)
- SRC (SRC proto-oncogene, non-receptor tyrosine kinase)
- SST (somatostatin)
- SSTR1 (somatostatin receptor 1)
- SSTR2 (somatostatin receptor 2)
- SSTR3 (somatostatin receptor 3)
- SSTR5 (somatostatin receptor 5)
- THRB (thyroid hormone receptor beta)
- TMF1 (TATA element modulatory factor 1)
- TRIP4 (thyroid hormone receptor interactor 4)
- UBE3A (ubiquitin protein ligase E3A)
- VDR (vitamin D receptor)
- WBP2 (WW domain binding protein 2)
- YWHAH (tyrosine 3-monooxygenase/tryptophan 5-monooxygenase activation protein eta)
- ZDHHC7 (zinc finger DHHC-type palmitoyltransferase 7)

GO term: hormone-mediated signaling pathway
The series of molecular signals mediated by the detection of a hormone.
Identifier: GO:0009755
Synonyms: hormone mediated signalling
Parent terms: is a signal transduction; part of cellular response to hormone stimulus
Child terms with annotated genes: thyroid hormone receptor signaling pathway (2); adiponectin-activated signaling pathway (3); prolactin signaling pathway (3); somatostatin signaling pathway (5); steroid hormone receptor signaling pathway (39); retinoic acid receptor signaling pathway (13); vitamin D receptor signaling pathway (2)
